Organism: Homo sapiens
Source: DisGeNET, curated associations
Class: Disease or Syndrome

Associated genes (7):
- CSF2 (colony stimulating factor 2): score 0.30; CTD; 2 papers
- CSF3 (colony stimulating factor 3): score 0.30; CTD; 6 papers
- IFNG (interferon gamma): score 0.30; CTD; 0 papers
- NBN (nibrin): score 0.30; CTD; 0 papers
- PRF1 (perforin 1): score 0.30; CTD; 0 papers
- TERT (telomerase reverse transcriptase): score 0.30; CTD; 1 papers
- SBDS (SBDS ribosome maturation factor): score 0.30; CTD; 0 papers

Disease: Hypoplastic anemia
UMLS: C0178416
